OVOL2 (ovo like zinc finger 2)
Homo sapiens, ChEA3 tissue library, muscle

Content: genes co-expressed with the factor in samples of this tissue

Co-expressed genes (300):
CGN, CDH1, EPCAM, ESRP1, CBLC, MAP7, KDF1, PRSS8, ST14, RAB25, ESRP2, CDS1, PLS1, CRYBG2, CLDN7, VGLL1, GRHL2, CAMSAP3, TPD52, PRSS22, CDC42BPG, HOOK1, GABRP, VTCN1, PRSS16,
RPS6KA1, RNF43, C1orf116, LSR, CRB3, SPINT1, EPS8L1, ARHGAP40, INAVA, C9orf152, DSG2, FA2H, GPC5, CLDN3, XAGE2, PKP3, TMEM125, SLC44A4, SLCO2A1, MYO5B, ATOH1, C2orf72, GPR160, CLDN8, PDE9A,
FOXA2, AGR2, TRIM15, LRRC26, B3GNT3, RHOV, CDHR1, ANO9, FOXA3, LLGL2, AP1M2, ENTPD8, CKB, LBR, GUCA2A, TMPRSS2, VIL1, CLDN6, DENND1C, HNRNPA1, GALNT3, SEPTIN3, AGR3, EPS8L3, EHF,
NHSL3, FOXA1, RP5-862P8.2, MAL2, ARHGAP8, DQX1, DSC2, AMN, ELF3, GPR15LG, BEX5, OTULINL, ADAMDEC1, BAIAP2L1, RBM11, SOWAHB, SLAIN1, LEFTY1, B3GNT7, FCGBP, ZIC3, SPINK4, SPINT2, CEACAM5, AC069513.1,
CLCA1, HMGN1, MUC2, FAM3D, SCML2, ST6GALNAC1, MUC4, MUC17, IGHA2, MUC12, CMTM4, CDX2, TFAP2A, CDH17, CEACAM6, CFTR, MUC5B, F11R, CKMT1A, EDARADD, KRT20, LGALS4, POF1B, NXPE1, JCHAIN,
IGKV1-9, PIGR, TSPAN1, RP11-172C16.4, IGHA1, NXPE4, GPR15, TFF3, CLRN3, OLFM4, PRR15L, LRRC31, CACNG4, CEACAM7, NHERF4, CH17-224D4.2, AC000111.4, RETNLB, NUP62CL, SLC26A3, MUC5AC, QTRT1P1, CH17-60O17.5, CTD-2007N20.1, OXGR1,
MUC13, KLRG2, IGHJ5, RNF138, FXYD3, AC233755.1, IGHV1-69-2, TFCP2L1, IGHJ4, IGKC, REG4, ISX, IGHV3-21, INSL5, AC098826.5, ZIC2, IGHV1-18, IGLC2, B3GALT5, DUOX2, IGKV3-20, TRIM40, CKMT1B, CNOT6, IGHV1OR15-4,
RP11-361C13.1, SHTN1, CAPN13, TOX3, IGHJ3P, B3GNT6, SLC6A7, ECEL1P2, S100A14, MNX1, RAB19, RHPN2, IGHV3-7, NUP210, MCM3, PDX1, SACK1E, IGKV3-11, ADAMTS18, PHGR1, IGKV3-15, SCNN1B, IGHV4-39, ZG16, IGKV1-5,
AIFM3, SOX21, RPS2, CEACAM1, IGKV1-6, IGLV3-1, TMIGD1, IGLV2-14, IGHV4-59, CDH3, GRID2IP, YWHAZ, HNF4A, LRATD1, IGKV1D-39, IGHV3-72, MAGEB2, IGLV2-8, HOXD13, HNRNPA3, GLB1L2, JPT2, TMEM132E, NMU, IGHV3-23,
SEMA4G, MS4A12, TC2N, ATP2C2, ZIC5, ZNF711, CA1, HAND1, CLTRN, FANCI, HMGN2, NKX2-8, PHF6, BEX2, IGHV3-48, SERINC5, SLC27A2, WNT6, PNLIPRP2, IGLC3, CASP2, IGHV1-69, FGFBP1, TJP3, IGHV3-15,
SLC7A3, IGKV1-12, CRYGD, PABIR2, IGKV1-17, SMARCC1, L1TD1, CDK2, IGLV2-11, AP1G2, CD19, CDC7, BARHL2, HNF4G, BEND4, MAP7D2, DUSP9, RAB11FIP4, SMC1A, SH3BGRL2, MS4A1, GPA33, LRRC1, STK26, PRKCZ,
DHFR, PIM2, CAPN8, IGHV3-11, HIC2, TIMELESS, CLDN4, RPS4X, PLEKHH1, LRCH2, BSPRY, HNRNPA2B1, RFC5, CDC25A, IGHV4-61, SINHCAF, BCOR, DLX4, PLAC8, HMGB3, PLAC1, ESPL1, RBBP4, MUC3A, PLEKHG4B
